PD226203
Homo sapiens, Probes & Drugs

Targets (4):
- KDM4E (lysine demethylase 4E): biochemical pActivity 4.45
- ALDH1A1 (aldehyde dehydrogenase 1 family member A1): biochemical pActivity 4.4
- RAB9A (RAB9A, member RAS oncogene family): biochemical pActivity 5.25
- SMN1 (survival of motor neuron 1, telomeric): biochemical pActivity 7.25
